# phosphatidylglycerol binding

Organism: Rattus norvegicus
Source: Gene Ontology annotations
Aspect: molecular function
Evidence codes: IEA electronic annotation; ISO sequence orthology; ISS sequence or structural similarity

Binding to phosphatidylglycerol.

Genes annotated directly (4):
- Sftpd (surfactant protein D): enables, ISS; ISO
- Pltp (phospholipid transfer protein): enables, IEA; ISO
- Pitpnc1 (phosphatidylinositol transfer protein, cytoplasmic 1): enables, IEA; ISO
- Anxa13 (annexin A13): enables, IEA; ISO

Further genes annotated to more specific terms (15):
Atp8b1, Ckmt2, Gsdmd, Gsdme, Irgm, Mme, Nme4, Opa1, Plekhn1, Rab11fip3, Rpe65, Spata18, Stoml2, Ucp1, Uqcc3

Identifier: GO:1901611
Parent terms: is a phospholipid binding; is a anion binding
Child terms with annotated genes: cardiolipin binding (15)
